Long-projecting GABAergic cell, Brain
Mus musculus, CellMarker 2.0

Cell Ontology: CL:0000540
Papers: Transcriptional Architecture of Synaptic Communication Delineates GABAergic Neuron Identity. Cell 2017 (PMID 28942923)
Tissue: Brain
Condition: normal

Marker genes (61):
- Oxtr (oxytocin receptor): single-cell sequencing (PMID 28942923)
- Cort (cortistatin): single-cell sequencing (PMID 28942923)
- S100a10 (S100 calcium binding protein A10 (calpactin)): single-cell sequencing (PMID 28942923)
- Dbpht2 (DNA binding protein with his-thr domain): single-cell sequencing (PMID 28942923)
- Adgrg6 (adhesion G protein-coupled receptor G6): reported as Gpr126; single-cell sequencing (PMID 28942923)
- Ndst4 (N-deacetylase/N-sulfotransferase (heparin glucosaminyl) 4): single-cell sequencing (PMID 28942923)
- Slc5a7 (solute carrier family 5 (choline transporter), member 7): single-cell sequencing (PMID 28942923)
- Fndc1 (fibronectin type III domain containing 1): single-cell sequencing (PMID 28942923)
- Wnt2 (WNT family member 2): single-cell sequencing (PMID 28942923)
- Tspan17 (tetraspanin 17): single-cell sequencing (PMID 28942923)
- Tppp3 (tubulin polymerization-promoting protein family member 3): single-cell sequencing (PMID 28942923)
- Pou3f2 (POU domain, class 3, transcription factor 2): single-cell sequencing (PMID 28942923)
- Patl2 (protein associated with topoisomerase II homolog 2 (yeast)): single-cell sequencing (PMID 28942923)
- Sfrp1 (secreted frizzled-related protein 1): single-cell sequencing (PMID 28942923)
- Prcd (photoreceptor disc component): reported as Gm11744; single-cell sequencing (PMID 28942923)
- Arhgef15 (Rho guanine nucleotide exchange factor 15): single-cell sequencing (PMID 28942923)
- Gpr88 (G-protein coupled receptor 88): single-cell sequencing (PMID 28942923)
- Ndrg1 (N-myc downstream regulated gene 1): single-cell sequencing (PMID 28942923)
- Dpy19l1 (dpy-19 like C-mannosyltransferase 1): single-cell sequencing (PMID 28942923)
- Kcnmb4 (potassium large conductance calcium-activated channel, subfamily M, beta member 4): reported as 1700058G18Rik; single-cell sequencing (PMID 28942923)
- Opn3 (opsin 3): single-cell sequencing (PMID 28942923)
- Egfl7 (EGF-like domain 7): single-cell sequencing (PMID 28942923)
- B2m (beta-2 microglobulin): single-cell sequencing (PMID 28942923)
- Gabrg1 (gamma-aminobutyric acid type A receptor subunit gamma 1): single-cell sequencing (PMID 28942923)
- Pnma3 (paraneoplastic antigen MA3): single-cell sequencing (PMID 28942923)
- Ptpru (protein tyrosine phosphatase receptor type U): single-cell sequencing (PMID 28942923)
- Prex1 (phosphatidylinositol-3,4,5-trisphosphate-dependent Rac exchange factor 1): single-cell sequencing (PMID 28942923)
- Rbp1 (retinol binding protein 1, cellular): single-cell sequencing (PMID 28942923)
- Nos1 (nitric oxide synthase 1, neuronal): single-cell sequencing (PMID 28942923)
- Arhgdig (Rho GDP dissociation inhibitor gamma): single-cell sequencing (PMID 28942923)
- Col11a1 (collagen, type XI, alpha 1): single-cell sequencing (PMID 28942923)
- A930011G23Rik (RIKEN cDNA A930011G23 gene): single-cell sequencing (PMID 28942923)
- Phf24 (PHD finger protein 24): reported as N28178; single-cell sequencing (PMID 28942923)
- Sc5d (sterol-C5-desaturase): single-cell sequencing (PMID 28942923)
- Wwc1 (WW, C2 and coiled-coil domain containing 1): single-cell sequencing (PMID 28942923)
- Ntn1 (netrin 1): single-cell sequencing (PMID 28942923)
- Slc5a5 (solute carrier family 5 (sodium iodide symporter), member 5): single-cell sequencing (PMID 28942923)
- Sv2b (synaptic vesicle glycoprotein 2b): single-cell sequencing (PMID 28942923)
- Htr1a (5-hydroxytryptamine (serotonin) receptor 1A): single-cell sequencing (PMID 28942923)
- Adamts16 (ADAM metallopeptidase with thrombospondin type 1 motif 16): single-cell sequencing (PMID 28942923)
- Rasgef1b (RasGEF domain family, member 1B): single-cell sequencing (PMID 28942923)
- Arl4a (ADP-ribosylation factor-like 4A): single-cell sequencing (PMID 28942923)
- Nptx1 (neuronal pentraxin 1): single-cell sequencing (PMID 28942923)
- Bace2 (beta-site APP-cleaving enzyme 2): single-cell sequencing (PMID 28942923)
- Ptn (pleiotrophin): single-cell sequencing (PMID 28942923)
- Ctxn2 (cortexin 2): single-cell sequencing (PMID 28942923)
- Sertad4b (SERTA domain containing 4B): single-cell sequencing (PMID 28942923)
- Mcub (mitochondrial calcium uniporter dominant negative beta subunit): reported as Ccdc109b; single-cell sequencing (PMID 28942923)
- Tent5a (terminal nucleotidyltransferase 5A): reported as Fam46a; single-cell sequencing (PMID 28942923)
- Chodl (chondrolectin): single-cell sequencing (PMID 28942923)
- Hey1 (hairy/enhancer-of-split related with YRPW motif 1): single-cell sequencing (PMID 28942923)
- Carhsp1 (calcium regulated heat stable protein 1): single-cell sequencing (PMID 28942923)
- Gabra2 (gamma-aminobutyric acid type A receptor subunit alpha 2): single-cell sequencing (PMID 28942923)
- Sst (somatostatin): single-cell sequencing (PMID 28942923)
- Ass1 (argininosuccinate synthetase 1): single-cell sequencing (PMID 28942923)
- Cnih3 (cornichon family AMPA receptor auxiliary protein 3): single-cell sequencing (PMID 28942923)
- St6galnac2 (ST6 (alpha-N-acetyl-neuraminyl-2,3-beta-galactosyl-1,3)-N-acetylgalactosaminide alpha-2,6-sialyltransferase 2): single-cell sequencing (PMID 28942923)
- D430019H16Rik (RIKEN cDNA D430019H16 gene): single-cell sequencing (PMID 28942923)
- Clic1 (chloride intracellular channel 1): single-cell sequencing (PMID 28942923)
- Slc7a3 (solute carrier family 7 (cationic amino acid transporter, y+ system), member 3): single-cell sequencing (PMID 28942923)
- Nnat (neuronatin): single-cell sequencing (PMID 28942923)
